MELAS Syndrome
Homo sapiens, Enrichr library GeDiPNet 2023

Set type: genes associated with a disease
Resource: http://gedipnet.bicnirrh.res.in/

Genes (31):
- MTCO2P12 (MT-CO2 pseudogene 12)
- IL1B (interleukin 1 beta)
- NDUFS1 (NADH:ubiquinone oxidoreductase core subunit S1)
- MT-TP (mitochondrially encoded tRNA proline)
- MT-CYB (mitochondrially encoded cytochrome b)
- MT-TC (mitochondrially encoded tRNA cysteine)
- MT-ATP6 (mitochondrially encoded ATP synthase 6)
- MT-TQ (mitochondrially encoded tRNA glutamine)
- MT-TF (mitochondrially encoded tRNA phenylalanine)
- MT-TE (mitochondrially encoded tRNA glutamic acid)
- MT-CO1 (mitochondrially encoded cytochrome c oxidase I)
- IL1A (interleukin 1 alpha)
- MT-TA (mitochondrially encoded tRNA alanine)
- MT-TS1 (mitochondrially encoded tRNA serine 1 (UCN))
- MT-ND4 (mitochondrially encoded NADH dehydrogenase 4)
- SOD2 (superoxide dismutase 2)
- MT-ND5 (mitochondrially encoded NADH dehydrogenase 5)
- MT-CO2 (mitochondrially encoded cytochrome c oxidase II)
- MT-ND1 (mitochondrially encoded NADH dehydrogenase 1)
- MT-CO3 (mitochondrially encoded cytochrome c oxidase III)
- MT-TW (mitochondrially encoded tRNA tryptophan)
- MT-TH (mitochondrially encoded tRNA histidine)
- MT-TI (mitochondrially encoded tRNA isoleucine)
- SOD1 (superoxide dismutase 1)
- MT-TS2 (mitochondrially encoded tRNA serine 2 (AGU/C))
- MT-ND6 (mitochondrially encoded NADH dehydrogenase 6)
- MT-TL2 (mitochondrially encoded tRNA leucine 2 (CUN))
- MT-TL1 (mitochondrially encoded tRNA leucine 1 (UUA/G))
- MT-TN (mitochondrially encoded tRNA asparagine)
- MT-TK (mitochondrially encoded tRNA lysine)
- MT-TV (mitochondrially encoded tRNA valine)
